# carotid artery thrombosis

Organism: Mus musculus
Source: Alliance of Genome Resources disease annotations
Evidence codes: IEA electronic annotation

Blood clot formation in any part of the CAROTID ARTERIES. This may produce CAROTID STENOSIS or occlusion of the vessel, leading to TRANSIENT ISCHEMIC ATTACK; CEREBRAL INFARCTION; or AMAUROSIS FUGAX.

Associated genes (2):
- F3 (coagulation factor III, tissue factor): marker via orthology, IEA based on F3 (Hsa)
- Thbd (thrombomodulin): implicated via orthology, IEA based on THBD (Hsa)

Identifier: DOID:3410
Synonyms: carotid artery thromboses; Carotid Thrombosis; Common Carotid Artery Thrombosis; External Carotid Artery Thrombosis; internal carotid artery thrombosis
Parent terms: is a carotid artery disease; is a intracranial thrombosis
